# low-affinity IgE receptor activity

Organism: Canis lupus familiaris
Source: Gene Ontology annotations
Aspect: molecular function
Evidence codes: IEA electronic annotation

Combining with low affinity with an immunoglobulin of the IgE isotype via the Fc region, and transmitting the signal from one side of the membrane to the other to initiate a change in cell activity.

Genes annotated directly (1):
- FCER2 (Fc epsilon receptor II): enables, IEA

Identifier: GO:0019769
Synonyms: low affinity IgE receptor activity
Parent terms: is a IgE receptor activity
